Disease: mitochondrial complex V (ATP synthase) deficiency nuclear type 7
Species: Homo sapiens
Database: Alliance of Genome Resources disease annotations
Description: A mitochondrial complex V (ATP synthase) deficiency that has material basis in homozygous or compound heterozygous mutation in the ATP5PO gene on chromosome 21q22.11.
Identifier: DOID:0070464
Synonyms: ATP5PO-RELATED CONDITION; MC5DN7
Parent terms: is a autosomal recessive disease; is a mitochondrial complex V (ATP synthase) deficiency
Evidence codes: IAGP association of genotype and phenotype

Associated genes (1):
- ATP5PO (ATP synthase peripheral stalk subunit OSCP): implicated, IAGP
